# neurexin clustering involved in presynaptic membrane assembly

Organism: Canis lupus familiaris
Source: Gene Ontology annotations
Aspect: biological process
Evidence codes: IEA electronic annotation

The receptor clustering process involved in assembly of the presynaptic membrane in which neurexins are localized to distinct domains in the cell membrane. Neurexins are synaptic cell surface proteins which act as cell recognition molecules at nerve terminals.

Genes annotated directly (1):
- NLGN1 (neuroligin 1): involved in, IEA

Identifier: GO:0097115
Synonyms: presynaptic neurexin clustering
Parent terms: is a receptor clustering; part of presynaptic membrane assembly
